Organism: Homo sapiens
Source: Enrichr library Rummagene signatures
Set type: gene sets mined from supplementary tables of open-access papers
Resource: https://rummagene.com/

Labelled up (122):
- ABAT (4-aminobutyrate aminotransferase)
- ACAA1 (acetyl-CoA acyltransferase 1)
- ACADM (acyl-CoA dehydrogenase medium chain)
- ACADVL (acyl-CoA dehydrogenase very long chain)
- ACAT1 (acetyl-CoA acetyltransferase 1)
- ACTR10 (actin related protein 10)
- AK9 (adenylate kinase 9)
- ALDH6A1 (aldehyde dehydrogenase 6 family member A1)
- ANXA4 (annexin A4)
- AP1M2 (adaptor related protein complex 1 subunit mu 2)
- APBB3 (amyloid beta precursor protein binding family B member 3)
- AR (androgen receptor)
- ARFGAP3 (ARF GTPase activating protein 3)
- ARHGAP30 (Rho GTPase activating protein 30)
- ARL1 (ARF like GTPase 1)
- ATRAID (all-trans retinoic acid induced differentiation factor)
- BCKDHB (branched chain keto acid dehydrogenase E1 subunit beta)
- BCL2L13 (BCL2 like 13)
- BLOC1S1 (biogenesis of lysosomal organelles complex 1 subunit 1)
- BTG2 (BTG anti-proliferation factor 2)
- CA2 (carbonic anhydrase 2)
- CACNG6 (calcium voltage-gated channel auxiliary subunit gamma 6)
- CASP6 (caspase 6)
- CCNG2 (cyclin G2)
- CCPG1 (cell cycle progression 1)
- CD47 (CD47 molecule)
- CDK5RAP3 (CDK5 regulatory subunit associated protein 3)
- CEP41 (centrosomal protein 41)
- CFAP68 (cilia and flagella associated protein 68)
- CHMP4B (charged multivesicular body protein 4B)
- CHMP4BP1 (charged multivesicular body protein 4B pseudogene 1)
- CLCC1 (chloride channel CLIC like 1)
- COQ7 (coenzyme Q7, hydroxylase)
- CRELD1 (CRELD disulfide isomerase 1)
- CSF3R (colony stimulating factor 3 receptor)
- CTC1 (CST telomere replication complex component 1)
- CUX1 (cut like homeobox 1)
- DALRD3 (DALR anticodon binding domain containing 3)
- DAPK3 (death associated protein kinase 3)
- DBNDD2 (dysbindin domain containing 2)
- DGUOK (deoxyguanosine kinase)
- DHRSX (dehydrogenase/reductase X-linked)
- DMAC2L (distal membrane arm assembly component 2 like)
- DNAJC16 (DnaJ heat shock protein family (Hsp40) member C16)
- EFCAB11 (EF-hand calcium binding domain 11)
- EPCAM (epithelial cell adhesion molecule)
- ERMP1 (endoplasmic reticulum metallopeptidase 1)
- FAM174A (family with sequence similarity 174 member A)
- FYB1 (FYN binding protein 1)
- GALM (galactose mutarotase)
- GCA (grancalcin)
- GFPT1 (glutamine--fructose-6-phosphate transaminase 1)
- GIT2 (GIT ArfGAP 2)
- GLE1 (GLE1 RNA export mediator)
- GLO1 (glyoxalase I)
- GPX4 (glutathione peroxidase 4)
- GUCD1 (guanylyl cyclase domain containing 1)
- HACL1 (2-hydroxyacyl-CoA lyase 1)
- HECTD3 (HECT domain E3 ubiquitin protein ligase 3)
- HERC4 (HECT and RLD domain containing E3 ubiquitin protein ligase 4)
- HINT3 (histidine triad nucleotide binding protein 3)
- HLTF (helicase like transcription factor)
- HMGN2 (high mobility group nucleosomal binding domain 2)
- IL17RC (interleukin 17 receptor C)
- KCNJ11 (potassium inwardly rectifying channel subfamily J member 11)
- KDELR3 (KDEL endoplasmic reticulum protein retention receptor 3)
- KIF1B (kinesin family member 1B)
- LIMK1 (LIM domain kinase 1)
- LMBRD2 (LMBR1 domain containing 2)
- MYH14 (myosin heavy chain 14)
- MYO5B (myosin VB)
- OPTN (optineurin)
- OR2A4 (olfactory receptor family 2 subfamily A member 4)
- OR2A7 (olfactory receptor family 2 subfamily A member 7)
- OSGIN2 (oxidative stress induced growth inhibitor family member 2)
- PARP2 (poly(ADP-ribose) polymerase 2)
- PEX1 (peroxisomal biogenesis factor 1)
- PI4KB (phosphatidylinositol 4-kinase beta)
- POLB (DNA polymerase beta)
- POU2F3 (POU class 2 homeobox 3)
- PRDM2 (PR/SET domain 2)
- PUS7L (pseudouridine synthase 7 like)
- QDPR (quinoid dihydropteridine reductase)
- RGP1 (RGP1 partner of RAB6A GEF complex)
- RLN1 (relaxin 1)
- RLN2 (relaxin 2)
- RNF213 (ring finger protein 213)
- RREB1 (ras responsive element binding protein 1)
- RTN4R (reticulon 4 receptor)
- SEC23B (SEC23 homolog B, COPII component)
- SLC14A1 (solute carrier family 14 member 1 (Kidd blood group))
- SLC25A20 (solute carrier family 25 member 20)
- SLC25A35 (solute carrier family 25 member 35)
- SLC29A4 (solute carrier family 29 member 4)
- SMPD1 (sphingomyelin phosphodiesterase 1)
- SOS1 (SOS Ras/Rac guanine nucleotide exchange factor 1)
- STAMBP (STAM binding protein)
- STAP2 (signal transducing adaptor family member 2)
- STX16 (syntaxin 16)
- SYT7 (synaptotagmin 7)
- TECR (trans-2,3-enoyl-CoA reductase)
- TEX29 (testis expressed 29)
- TEX9 (testis expressed 9)
- TFAP2A (transcription factor AP-2 alpha)
- TLE5 (TLE family member 5, transcriptional modulator)
- TMEM106C (transmembrane protein 106C)
- TPD52 (tumor protein D52)
- TSLIG3C (tRNA splicing ligase complex subunit 3C)
- TSPAN3 (tetraspanin 3)
- TTLL1 (TTL family tubulin polyglutamylase complex subunit L1)
- UBE2E3 (ubiquitin conjugating enzyme E2 E3)
- UBXN4 (UBX domain protein 4)
- UNC93B1 (unc-93B1 regulator of TLR signaling)
- VAMP7 (vesicle associated membrane protein 7)
- VPS16 (VPS16 core subunit of CORVET and HOPS complexes)
- VPS37D (VPS37D subunit of ESCRT-I)
- VPS8 (VPS8 subunit of CORVET complex)
- WBP1 (WW domain binding protein 1)
- WNT7B (Wnt family member 7B)
- ZFYVE26 (zinc finger FYVE-type containing 26)
- ZNF880 (zinc finger protein 880)
- ZSCAN18 (zinc finger and SCAN domain containing 18)

Gene list: PMC3307061-onc2011301x21.xls-gene sets-Lim MaSC-enriched Vs Mature Luminal Up
Study: PMC3307061
